Organism: Mus musculus
Source: Enrichr library miRTarBase 2017
Set type: experimentally supported targets of a microRNA
Resource: http://mirtarbase.mbc.nctu.edu.tw/

Genes (55):
- Aak1 (AP2 associated kinase 1)
- Ackr3 (atypical chemokine receptor 3)
- Adam19 (ADAM metallopeptidase domain 19)
- Airim (AFG2 interacting ribosome maturation factor)
- Akr1d1 (aldo-keto reductase family 1, member D1)
- Anapc16 (anaphase promoting complex subunit 16)
- Ankrd28 (ankyrin repeat domain 28)
- ATP5J2-PTCD1
- B4galt6 (UDP-Gal:betaGlcNAc beta 1,4-galactosyltransferase, polypeptide 6)
- C11ORF52
- Casp8 (caspase 8)
- Cd300a (CD300A molecule)
- Cd8b1 (CD8 subunit beta 1)
- Chrnb4 (cholinergic receptor, nicotinic, beta polypeptide 4)
- Cnih4 (cornichon family AMPA receptor auxiliary protein 4)
- Commd7 (COMM domain containing 7)
- Cpm (carboxypeptidase M)
- Dbt (dihydrolipoamide branched chain transacylase E2)
- Dennd4c (DENN domain containing 4C)
- Ggps1 (geranylgeranyl diphosphate synthase 1)
- Glrx2 (glutaredoxin 2)
- Glyctk (glycerate kinase)
- Gmip (Gem-interacting protein)
- Gnal (guanine nucleotide binding protein, alpha stimulating, olfactory type)
- Heatr5a (HEAT repeat containing 5A)
- Ifngr2 (interferon gamma receptor 2)
- Il1rl1 (interleukin 1 receptor-like 1)
- Ints6 (integrator complex subunit 6)
- Iws1 (IWS1, SUPT6 interacting protein)
- Limd1 (LIM domains containing 1)
- Llph (LLP homolog, long-term synaptic facilitation (Aplysia))
- Marchf5 (membrane associated ring-CH-type finger 5)
- Neu3 (neuraminidase 3)
- Pigh (phosphatidylinositol glycan anchor biosynthesis, class H)
- Ppp1r16b (protein phosphatase 1, regulatory subunit 16B)
- Psmb11 (proteasome (prosome, macropain) subunit, beta type, 11)
- Ran (RAN, member RAS oncogene family)
- Rapgef4 (Rap guanine nucleotide exchange factor (GEF) 4)
- Rnf150 (ring finger protein 150)
- Rprd1a (regulation of nuclear pre-mRNA domain containing 1A)
- Rragd (Ras-related GTP binding D)
- S1pr3 (sphingosine-1-phosphate receptor 3)
- Slc12a8 (solute carrier family 12 (potassium/chloride transporters), member 8)
- Slc35d2 (solute carrier family 35, member D2)
- Tcaim (T cell activation inhibitor, mitochondrial)
- Tmem151a (transmembrane protein 151A)
- Tmem278 (transmembrane protein 278)
- Tmem69 (transmembrane protein 69)
- Tnfsf10 (tumor necrosis factor (ligand) superfamily, member 10)
- Ubxn2a (UBX domain protein 2A)
- Urb2 (URB2 ribosome biogenesis 2 homolog (S. cerevisiae))
- Uvssa (UV stimulated scaffold protein A)
- Ybey (ybeY metallopeptidase)
- Zbtb9 (zinc finger and BTB domain containing 9)
- Zfp329 (zinc finger protein 329)

Gene list: mmu-miR-3471
